# Waardenburg syndrome

Organism: Caenorhabditis elegans
Source: Alliance of Genome Resources disease annotations
Evidence codes: IEA electronic annotation

A syndrome characterized by varying degrees of deafness, minor defects in structures arising from the neural crest and pigmentation anomalies of the hair, the skin and/or the iris of both eyes.

Associated genes (3):
- hlh-30 (Helix-loop-helix protein 30): implicated via orthology, IEA based on MITF (Hsa)
- pax-3 (Paired box protein 3 homolog): implicated via orthology, IEA based on PAX3 (Hsa)
- snai-1 (C2H2-type domain-containing protein): implicated via orthology, IEA based on Snai2 (Mmu)

Further genes annotated to more specific terms (1):
- smoc-1 (Thyroglobulin type-1 domain-containing protein)

Identifier: DOID:9258
Synonyms: Klein's syndrome; Klein Syndrome; van der Hoeve Halbertsona Waardenburg syndrome; Waardenburg's syndrome; White Forelock (Poliosis) Syndrome with Multiple Congenital Malformations
Parent terms: is a autosomal dominant disease; is a syndrome; is a Multiple Abnormalities
Child terms with annotated genes: microphthalmia with limb anomalies (1); Waardenburg syndrome type 1 (2); Waardenburg syndrome type 3 (1); Waardenburg Syndrome Type 2 (1)
